Term: cytochrome P450 oxidoreductase deficiency
Species: Homo sapiens
Database: DISEASES (Jensen lab), knowledge channel; confidence from 1 to 5
Description: A steroid inherited metabolic disorder that is characterized by combined deficiency of P450C17 and P450C21 and accumulation of steroid metabolites and that has material basis in homozygous or compound heterozygous mutations in the POR gene, which encodes cytochrome p450 oxidoreductase, on chromosome 7q11.2.
Identifier: DOID:0080925
Synonyms: congenital adrenal hyperplasia due to cytochrome P450 oxidoreductase deficiency; disordered steroidogenesis due to cytochrome P450 oxidoreductase deficiency; DISORDERED STEROIDOGENESIS DUE TO POR DEFICIENCY
Parent terms: is a autosomal recessive disease; is a steroid inherited metabolic disorder

Genes annotated directly (1):
- POR (cytochrome p450 oxidoreductase): confidence 5, MedlinePlus
